positive regulation of memory T cell differentiation
Rattus norvegicus, Gene Ontology annotations

Any process that activates or increases the frequency, rate or extent of memory T cell differentiation.

Identifier: GO:0043382
Synonyms: positive regulation of memory T lymphocyte differentiation; positive regulation of memory T-cell differentiation; positive regulation of memory T-lymphocyte differentiation; up regulation of memory T cell differentiation; up-regulation of memory T cell differentiation; upregulation of memory T cell differentiation
Parent terms: is a positive regulation of immune effector process; is a regulation of memory T cell differentiation; is a positive regulation of T cell differentiation; is a positive regulation of immune response
Regulates: positively regulates memory T cell differentiation
Aspect: biological process
Evidence codes: IEA electronic annotation; ISO sequence orthology; ISS sequence or structural similarity

Genes annotated directly (6):
- Cd46 (CD46 molecule): involved in, ISO
- Il23a (interleukin 23 subunit alpha): involved in, IEA; ISO
- Pck1 (phosphoenolpyruvate carboxykinase 1): involved in, ISS; IEA; ISO
- RT1-Da (RT1 class II, locus Da): involved in, ISO
- RT1-Db1 (RT1 class II, locus Db1): involved in, ISO
- Tnfsf4 (TNF superfamily member 4): involved in, IEA; ISO
